Organism: Homo sapiens
Source: Alliance of Genome Resources disease annotations
Evidence codes: IAGP association of genotype and phenotype

Associated genes (1):
- REEP2 (receptor accessory protein 2): implicated, IAGP

Disease: hereditary spastic paraplegia 72B
A hereditary spastic paraplegia that has material basis in compound heterozygous mutation in the REEP2 gene on chromosome 5q31.
Identifier: DOID:0070642
Synonyms: autosomal recessive spastic paraplegia type 72; spastic paraplegia 72, autosomal recessive; spastic paraplegia 72B; spastic paraplegia 72B, autosomal recessive; SPG72B
Parent terms: is a autosomal recessive disease; is a hereditary spastic paraplegia
